Relations of Homo sapiens KLHL30 in curated interaction databases, through Pathway Commons

KLHL30 interacts with CEP97 (BioGRID) [PMID 30404837].
KLHL30 is in a complex with CUL3 (IntAct) [PMID 14681455, 24959344, 29249570, 35580799]; RBX1 (IntAct) [PMID 14681455, 24959344, 29249570, 35580799].